Organism: Homo sapiens
Source: miEAA, miRTarBase mature

microRNAs (32):
hsa-miR-512-3p hsa-miR-19b-3p hsa-miR-155-5p hsa-miR-30c-5p hsa-miR-4473 hsa-miR-4477a hsa-miR-4765 hsa-miR-759 hsa-miR-8062 hsa-miR-16-5p hsa-miR-19a-3p hsa-miR-335-3p hsa-miR-15b-5p hsa-miR-520f-3p hsa-miR-4724-5p hsa-let-7f-5p hsa-miR-508-3p hsa-miR-5586-3p hsa-miR-203a-3p hsa-miR-4795-3p hsa-miR-302c-3p hsa-miR-30d-5p hsa-miR-30e-5p hsa-miR-455-5p hsa-miR-4797-5p
hsa-miR-30b-5p hsa-miR-126-5p hsa-miR-221-3p hsa-miR-340-5p hsa-miR-6765-5p hsa-miR-30a-5p hsa-miR-1304-5p

microRNA set: SOCS3
